Gene set: GOMF_HISTONE_ACETYLTRANSFERASE_ACTIVITY
Species: Mus musculus
Database: MSigDB 2026.2.Mm, GO molecular function
Description: histone acetyltransferase activity
Exact source: GO:0004402

Members (39):
Atf2, Brca2, Brd1, Brpf1, Brpf3, Clock, Crebbp, Ep300, Gtf3c4, Hat1, Ing3, Ing4, Jade1, Jade2, Kat14, Kat2a, Kat2b, Kat5, Kat6a, Kat6b, Kat7, Kat8, Mcm3ap, Meaf6, Med24,
Mettl8, Naa40, Naa50, Naa60, Nat8f3, Nat8f7, Ncoa3, Oga, Phf10, Tada2a, Taf1, Taf10, Taf9, Usp22
